TAOK3 (TAO kinase 3)
Homo sapiens, KEA3, PIPs library

Content: binding partners predicted by PIPs

Interacting proteins (15):
- PDPK1 (3-phosphoinositide dependent protein kinase 1)
- COPE (coat protein complex I subunit epsilon)
- COPB2 (coat protein complex I subunit beta 2)
- VAV1 (vav guanine nucleotide exchange factor 1)
- TYK2 (tyrosine kinase 2)
- EIF5 (eukaryotic translation initiation factor 5)
- MCM3 (minichromosome maintenance complex component 3)
- RHOB (ras homolog family member B)
- EIF2B5 (eukaryotic translation initiation factor 2B subunit epsilon)
- CCNA2 (cyclin A2)
- PARD6A (par-6 family cell polarity regulator alpha)
- EIF2S1 (eukaryotic translation initiation factor 2 subunit alpha)
- YWHAB (tyrosine 3-monooxygenase/tryptophan 5-monooxygenase activation protein beta)
- CDC7 (cell division cycle 7)
- FYN (FYN proto-oncogene, Src family tyrosine kinase)
